Gene list: PMC3728595-srep02327-s1.pdf-1629-ZNF181 ZNF181
Species: Homo sapiens
Database: Enrichr library Rummagene transcription factors
Study: PMC3728595
Set type: gene sets mined from supplementary tables of open-access papers
Resource: https://rummagene.com/

Genes (102):
- ACAD11 (acyl-CoA dehydrogenase family member 11)
- AGAP1 (ArfGAP with GTPase domain, ankyrin repeat and PH domain 1)
- AJM1 (apical junction component 1 homolog)
- ALG5 (ALG5 dolichyl-phosphate beta-glucosyltransferase)
- ARMH1 (armadillo like helical domain containing 1)
- ATP1A3 (ATPase Na+/K+ transporting subunit alpha 3)
- BCAR3 (BCAR3 adaptor protein, NSP family member)
- BHLHA15 (basic helix-loop-helix family member a15)
- CACNA1F (calcium voltage-gated channel subunit alpha1 F)
- CADM1 (cell adhesion molecule 1)
- CCNB1 (cyclin B1)
- CDHR3 (cadherin related family member 3)
- CELSR3 (cadherin EGF LAG seven-pass G-type receptor 3)
- CENPV (centromere protein V)
- CMSS1 (cms1 ribosomal small subunit homolog)
- CNKSR1 (connector enhancer of kinase suppressor of Ras 1)
- CNKSR2 (connector enhancer of kinase suppressor of Ras 2)
- COL6A1 (collagen type VI alpha 1 chain)
- DBH (dopamine beta-hydroxylase)
- DNAJC1 (DnaJ heat shock protein family (Hsp40) member C1)
- DPYSL4 (dihydropyrimidinase like 4)
- DRC9 (dynein regulatory complex subunit 9)
- EBF1 (EBF transcription factor 1)
- ELAC1 (elaC ribonuclease Z 1)
- ELOF1 (elongation factor 1)
- EMC7 (ER membrane protein complex subunit 7)
- EML6 (EMAP like 6)
- EPPK1 (epiplakin 1)
- FBLN2 (fibulin 2)
- GALK2 (galactokinase 2)
- GNRH1 (gonadotropin releasing hormone 1)
- GPRC5D (G protein-coupled receptor class C group 5 member D)
- HAGHL (hydroxyacylglutathione hydrolase like)
- HLF (HLF transcription factor, PAR bZIP family member)
- IDE (insulin degrading enzyme)
- IFI27 (interferon alpha inducible protein 27)
- IFI27L1 (interferon alpha inducible protein 27 like 1)
- IFI27L2 (interferon alpha inducible protein 27 like 2)
- IGF1 (insulin like growth factor 1)
- KCNH8 (potassium voltage-gated channel subfamily H member 8)
- KCNN3 (potassium calcium-activated channel subfamily N member 3)
- KDELR1 (KDEL endoplasmic reticulum protein retention receptor 1)
- KRT1 (keratin 1)
- LMNTD2 (lamin tail domain containing 2)
- LRRC59 (leucine rich repeat containing 59)
- MCOLN3 (mucolipin TRP cation channel 3)
- MECR (mitochondrial trans-2-enoyl-CoA reductase)
- MED7 (mediator complex subunit 7)
- MIEF2 (mitochondrial elongation factor 2)
- MRPL46 (mitochondrial ribosomal protein L46)
- NAA11 (N-alpha-acetyltransferase 11, NatA catalytic subunit)
- NEK8 (NIMA related kinase 8)
- NHLRC4 (NHL repeat containing 4)
- NPAS2 (neuronal PAS domain protein 2)
- NTN4 (netrin 4)
- NUP37 (nucleoporin 37)
- NUS1 (NUS1 dehydrodolichyl diphosphate synthase subunit)
- PALD1 (phosphatase domain containing paladin 1)
- PAX5 (paired box 5)
- PFN2 (profilin 2)
- PHLDA1 (pleckstrin homology like domain family A member 1)
- PKHD1L1 (PKHD1 like 1)
- PKIG (cAMP-dependent protein kinase inhibitor gamma)
- POLR2D (RNA polymerase II subunit D)
- POLR2L (RNA polymerase II, I and III subunit L)
- PSMD8 (proteasome 26S subunit, non-ATPase 8)
- PXMP2 (peroxisomal membrane protein 2)
- PYCR1 (pyrroline-5-carboxylate reductase 1)
- RAPGEF5 (Rap guanine nucleotide exchange factor 5)
- RASSF6 (Ras association domain family member 6)
- RBM11 (RNA binding motif protein 11)
- RFC3 (replication factor C subunit 3)
- RILPL1 (Rab interacting lysosomal protein like 1)
- RPGRIP1L (RPGRIP1 like)
- S100B (S100 calcium binding protein B)
- SALL2 (spalt like transcription factor 2)
- SELENOM (selenoprotein M)
- SEMA7A (semaphorin 7A (JohnMiltonHagen blood group))
- SLC16A14 (solute carrier family 16 member 14)
- SLC2A5 (solute carrier family 2 member 5)
- SLC30A4 (solute carrier family 30 member 4)
- TNFRSF13C (TNF receptor superfamily member 13C)
- TXNL4A (thioredoxin like 4A)
- VPREB3 (V-set pre-B cell surrogate light chain 3)
- WNT7A (Wnt family member 7A)
- ZCCHC17 (zinc finger CCHC-type containing 17)
- ZNF107 (zinc finger protein 107)
- ZNF117 (zinc finger protein 117)
- ZNF208 (zinc finger protein 208)
- ZNF490 (zinc finger protein 490)
- ZNF595 (zinc finger protein 595)
- ZNF708 (zinc finger protein 708)
- ZNF716 (zinc finger protein 716)
- ZNF718 (zinc finger protein 718)
- ZNF726 (zinc finger protein 726)
- ZNF728 (zinc finger protein 728)
- ZNF729 (zinc finger protein 729)
- ZNF732 (zinc finger protein 732)
- ZNF90 (zinc finger protein 90)
- ZNF91 (zinc finger protein 91)
- ZNF99 (zinc finger protein 99)
- ZSWIM5 (zinc finger SWIM-type containing 5)
